microRNA set: Atopic Dermatitis
Species: Homo sapiens
Database: miEAA, HMDD precursor

microRNAs (10):
hsa-mir-21, hsa-mir-142, hsa-mir-143, hsa-mir-223, hsa-let-7a-5p, hsa-mir-203a, hsa-mir-144, hsa-mir-125b-2, hsa-mir-125b-1, hsa-mir-155
